Organism: Homo sapiens
Source: miEAA, miRPathDB GO Biological process mature

microRNAs (39):
hsa-miR-133b, hsa-miR-15b-5p, hsa-miR-101-3p, hsa-miR-21-5p, hsa-miR-25-3p, hsa-miR-943, hsa-miR-424-5p, hsa-miR-135b-5p, hsa-miR-152-3p, hsa-miR-214-3p, hsa-miR-128-3p, hsa-miR-130a-3p, hsa-miR-582-5p, hsa-miR-497-5p, hsa-miR-6838-5p, hsa-miR-499a-3p, hsa-miR-200a-3p, hsa-miR-363-3p, hsa-miR-200c-3p, hsa-miR-200b-3p, hsa-miR-181a-5p, hsa-miR-204-5p, hsa-miR-155-5p, hsa-miR-203a-3p, hsa-miR-495-3p,
hsa-miR-141-3p, hsa-miR-181c-5p, hsa-miR-103a-3p, hsa-miR-196b-5p, hsa-miR-27a-3p, hsa-miR-429, hsa-miR-199a-5p, hsa-miR-199a-3p, hsa-miR-205-5p, hsa-miR-26a-5p, hsa-miR-668-3p, hsa-miR-195-5p, hsa-miR-140-5p, hsa-miR-144-3p

microRNA set: cardiac muscle cell proliferation
